# LMAN2L

Organism: Homo sapiens
Source: Enrichr library BioPlex 2017
Set type: proteins that physically interact with the named protein or belong to its complex
Resource: http://bioplex.hms.harvard.edu/

Genes (31):
- TTC17 (tetratricopeptide repeat domain 17)
- ACP2 (acid phosphatase 2, lysosomal)
- ASGR2 (asialoglycoprotein receptor 2)
- ANO6 (anoctamin 6)
- CLU (clusterin)
- TOR1B (torsin family 1 member B)
- CNTNAP1 (contactin associated protein 1)
- UGT8 (UDP glycosyltransferase 8)
- LINGO1 (leucine rich repeat and Ig domain containing 1)
- MFAP3 (microfibril associated protein 3)
- TXNDC15 (thioredoxin domain containing 15)
- ADAM17 (ADAM metallopeptidase domain 17)
- LNPEP (leucyl and cystinyl aminopeptidase)
- CD1E (CD1e molecule)
- CACNA2D1 (calcium voltage-gated channel auxiliary subunit alpha2delta 1)
- ENPP4 (ectonucleotide pyrophosphatase/phosphodiesterase 4)
- ARSK (arylsulfatase family member K)
- ODZ3
- ITGA1 (integrin subunit alpha 1)
- KIAA0319L (KIAA0319 like)
- PLVAP (plasmalemma vesicle associated protein)
- LINGO2 (leucine rich repeat and Ig domain containing 2)
- TSPAN3 (tetraspanin 3)
- COLEC12 (collectin subfamily member 12)
- SUSD1 (sushi domain containing 1)
- PTGS2 (prostaglandin-endoperoxide synthase 2)
- TRDN (triadin)
- ABCA2 (ATP binding cassette subfamily A member 2)
- TMEM245 (transmembrane protein 245)
- RNF149 (ring finger protein 149)
- MRC2 (mannose receptor C-type 2)
